2-Methylacetoacetyl CoA thiolase deficiency
Homo sapiens, Enrichr library Rare Diseases GeneRIF ARCHS4 Predictions

Set type: genes associated with a disease
Resource: https://www.ncbi.nlm.nih.gov/gene/about-generif

Genes (200):
A1CF ACAA1 ACAA2 ACACB ACADM ACADS ACADVL ACAT1 ACO1 ACO2 ACOT2 ACOX2 ACSM5 ACSS2 ACY1 ADI1 ADPRHL1 ADSS1 AGPAT2 ALAS1 ALDH4A1 AOX1 APOBEC2 APOC1 ASB10
ASL ATP5F1B ATP5F1C ATP5MC1 ATP5PB ATRAID AURKAIP1 BCAP31 C10orf71 C6 CASQ2 CD63 CEBPA CH507-9B2.3 CHCHD10 CKM CKMT2 CLIC5 CMBL CMYA5 COQ8A COQ9 COX6A2 CPB2 CPTP
CRAT CREG1 CSRP3 CYB5R1 CYC1 CYP27A1 CYP2C9 CYP2J2 DBI DCAF6 DCXR DDOST DDT DECR1 DHRS4 DLD DUSP3 ECH1 ECHS1 ECI2 EHHADH EIF6 ESRRA ETFA FABP3
FAH FAM47E-STBD1 FBXO40 FH FITM1 FTL FUCA2 GAMT GHITM GLB1 GOT1 GPT GPX4 GSTO1 GUCD1 GYS1 HADHA HADHB HAO1 HAX1 HEBP1 HEXA HEXB HHATL HIBADH
HJV HPR HRC HSDL2 HSPB7 IDH2 ISOC2 ITIH4 KLHL31 KLHL38 KNG1 LAMP2 LDB3 LDHD LMOD2 LRRC14B LRRC39 LTAP1 MAT1A MB MDH2 MGST2 MPC1 MPC2 MRPL24
MRPL37 MTARC2 MTCH2 MYH7 MYL3 MYOM1 MYOM2 MYOM3 MYOZ2 MYPN NDUFS2 NDUFS8 NDUFV1 NPC2 NPY6RP OGDH ORM2 PACSIN3 PC PCBD1 PCCB PCK2 PEBP4 PEPD PERM1
PFKFB1 PGM1 PHYH PLPP7 POR PPP1R3C PRADC1 PRDX3 PRDX4 PSMC2 PSMD8 PTP4A3 RBP4 RPL3L SCP2 SDHA SDHB SERPINC1 SGCA SGCG SH3BGR SHMT1 SIL1 SLC25A1 SLC25A11
SLC25A20 SLC25A4 SLC2A2 SMCO1 SMYD1 SPR SRL STBD1 STYXL2 SUCLG2 TCAP TMBIM6 TMEM141 TMEM205 TNNC1 TRIM54 TSPO TST TXLNB UQCRC1 UQCRC2 UQCRFS1 VTN WI2-1896O14.1 YIF1A
